# establishment or maintenance of polarity of embryonic epithelium

Organism: Xenopus tropicalis
Source: Gene Ontology annotations
Aspect: biological process
Evidence codes: IBA biological aspect of ancestor

Any cellular process that results in the specification, formation or maintenance of anisotropic intracellular organization of epithelial cells in an embryo.

Genes annotated directly (1):
- pals1 (protein associated with LIN7 1, MAGUK p55 family member): involved in, IBA

Identifier: GO:0016332
Parent terms: is a establishment or maintenance of cell polarity; part of morphogenesis of embryonic epithelium
